# hsa-miR-539-3p

Organism: Homo sapiens
Source: ENCORI (starBase), predicted sites supported by Argonaute CLIP-seq

Targets (422):
ASTN1, SPRYD3, PURA, SFMBT1, CCNJ, PCGF3, LEPR, XPR1, FOXN3, RAP1B, WDR7, SH3BGRL, AC019117.1, KMT5A, POM121C, XPO7, ADAMTS5, PTPN2, AFDN, VPS36, NAA30, EMC4, SP1, ADAMTS4, DOCK4,
ARID4B, TENT2, CHKA, TTL, STYX, DDX21, MAPKAPK2, CPD, CCNT2, CUL3, RBM27, ZNF264, ZNF770, RETREG3, TXNDC5, PRTG, OSBPL8, DCAF10, SEMA3C, GALC, UBA6, TXLNG, CDK6, PRRC2C, CCDC85A,
OTUD4, BOD1L1, SEMA7A, TNRC6A, ZNHIT6, SLC7A11, QKI, ABI2, LY75, TRIM2, GPC1, LHFPL2, TCERG1, HMBOX1, RCBTB1, ELAVL2, ZC3HAV1L, ABHD17B, CHERP, NPHP3, FAS, ESRRG, GPM6A, AQR, NR1D2,
ANK3, DPY19L1, MZT1, NR3C1, SMG1, SIN3A, SMPX, CNOT6L, AHR, SAR1A, RBM26, PUM2, TEAD1, CALU, GOLIM4, AP1AR, ZNF507, CAAP1, UBN2, MOSMO, SOX7, SMIM13, ZMYM1, MBNL3, MPZL2,
ABRACL, NAA15, HOOK3, RIT1, ATL3, ENY2, AP3D1, GNAI1, CELF1, GOLGA8A, KATNBL1, STEAP2, GDA, RC3H1, KIF21A, SYPL1, ABTB2, PPP3R1, RBMS1, CD46, TAF1B, ZKSCAN1, PRPF40A, ATRNL1, PIK3C2B,
SATB1, RNF44, NTRK2, ZBED6, MSI2, MAGT1, ARHGAP20, ELK4, VCAN, PRDX1, ZNF10, RNF19A, NPHP3-ACAD11, SERPINB9, BCOR, NFYB, REPS2, FGF1, PRMT9, VCL, MTF2, PDHX, SYT4, DNAJC19, BRCC3,
STK4, SESTD1, PSME4, NXPE3, HNRNPH1, NKTR, UBR3, ATP1B1, RORA, TMEM106B, CDH13, DLC1, VAPA, TMED10, STX2, HMMR, TMED5, STK35, MEGF9, SAP18, RAB30, MBNL2, PKIA, YAF2, LIN7C,
KLHL15, BRD3, OSTC, PPP4R2, GAPVD1, RAB3C, RYBP, RAB5B, MAT2B, RCN2, RHOA, ASAP2, SMC1A, CPOX, ATP11C, PIK3C2A, LPL, CEP170, KANSL1L, LNPEP, ATP8B1, CNOT6, BMI1, MET, SLC40A1,
SMARCE1, UBE2Q1, CKAP5, ZSWIM6, RPL22, NUS1, CAMSAP1, TRIM8, TSPYL4, THBS1, HELZ, EIF4A1, MEIS2, FMR1, CDC27, ATP11B, LPGAT1, SPIN1, LGR4, INO80D, MYCN, NOTCH2, MOB3B, FOXK1, CALHM5,
FBN2, DNM1L, SRSF7, ZNF449, UBN1, ZNF302, MCL1, MSH6, THOC7, ZNF260, SEC23IP, TMEM87B, TRIM24, NFIA, SRSF2, FCHO2, LEPROT, REV3L, PGRMC1, RNF220, DYRK1A, FAM13A, MAFB, PI4K2A, PDE10A,
USP7, NECTIN3, DYRK2, AKAP11, IKZF2, RAP2A, PM20D2, AGO2, NOM1, CREBRF, PLCL2, SNAI2, MTCL1, ZNF322, MAML3, MYO1B, PREX2, ZFAND5, CDC37L1, ABCG2, AFF4, NID1, CACNA2D1, IQGAP1, TMOD3,
GFPT1, MTMR9, SELENOI, PDCD6IP, MRGBP, HNRNPH2, RUNX1T1, SECISBP2L, DCUN1D4, UBE2W, ESAM, SOX9, ZNF780B, CD47, RAB3B, KCNQ5, MED13, RAB31, SOCS4, ZBTB43, TLK1, RNF38, BTG2, FAM20B, ATP6V1A,
RNF145, MYCBP, ADAM23, RBM28, PPP4R4, KIF21B, PSEN1, ZMAT1, AC073508.2, PITPNB, RNF146, IFIT1, TBCA, DST, CLDN12, HSPA13, CLIP3, TAF1, ANKRD50, PNN, CALML4, RTL6, TMEM248, SMAD7, SSR1,
MTREX, AK3, TMEM184B, STIM2, TNPO1, AL139260.3, SENP3-EIF4A1, ARID2, API5, GNS, PDE4D, MAP2K1, SERBP1, STXBP3, TMX1, AC107871.1, ZNF655, PIK3CB, PPARG, KLF6, KDM4A, PHC3, SORBS2, TRUB1, NABP1,
ARID1A, C4orf46, PANK3, DNAJA1, RNF135, FAM222B, CLDN11, GCA, ARHGAP12, ITM2A, GBE1, SUCO, MRPL19, TSPAN3, SRP68, SEPTIN2, TSC22D2, RIN2, SIRT1, RFX3, CARNMT1, NRAS, SGK3, IBTK, IL6ST,
RAC1, PPM1A, SRSF10, KPNA3, MIDN, NUMB, RBAK, PROX1, ALDH18A1, FBXL7, DAPK1, AFTPH, JOSD1, IMPA1, FOXN2, CGGBP1, NSD2, TMSB10, DDX3X, NLK, GNB1, ZNF367, N4BP2, CDC50A, ARHGAP29,
TAC1, RGS5, BLOC1S5-TXNDC5, UBE2E3, TMEM87A, CDK16, MMP2, TGIF1, SPRED2, SINHCAF, SSH1, JCAD, KMT2C, YOD1, AZIN1, CALCRL, ZNF561, CETN3, MTMR10, KBTBD6, ZC3H11A, IPO8
